# dme-miR-1

Organism: Drosophila melanogaster
Source: miRecords validated targets

Validated targets (12):
- Als2 (Amyotrophic lateral sclerosis 2): PMID 17592038
- CG17065 (uncharacterized protein): PMID 17592038
- CG18542 (uncharacterized protein): PMID 17592038
- CG31121 (uncharacterized protein): PMID 17592038
- Chd64 (Chd64): PMID 17592038
- Creld (Cysteine rich with EGF like domains): PMID 17592038
- crim (crimpled): PMID 17592038
- Delta (delta): PMID 16357195
- nec (necrotic): PMID 17592038
- Nedd4 (Nedd4): PMID 17592038
- Prx4 (Peroxiredoxin 4): PMID 17592038
- sinu (sinuous): PMID 17592038
